serotonin:sodium:chloride symporter activity
Canis lupus familiaris, Gene Ontology annotations

Enables the transfer of a solute or solutes from one side of a membrane to the other according to the reaction: serotonin(out) + Na+(out) + Cl-(out) = serotonin(in) + Na+(in)+ Cl-(in).

Identifier: GO:0005335
Synonyms: serotonin transmembrane transporter activity; sodium/serotonin symporter activity
Parent terms: is a monoamine transmembrane transporter activity; is a sodium:chloride symporter activity
Aspect: molecular function
Evidence codes: IBA biological aspect of ancestor; IEA electronic annotation

Genes annotated directly (3):
- SLC18A1 (solute carrier family 18 member A1): enables, IBA; IEA
- SLC18A2 (solute carrier family 18 member A2): enables, IBA; IEA
- SLC6A4 (solute carrier family 6 member 4): enables, IEA; IBA
